# LINC01389

Organism: Homo sapiens
Source: Enrichr library lncHUB lncRNA Co-Expression
Set type: genes whose expression correlates most with the named gene across public RNA-seq samples
Resource: https://amp.pharm.mssm.edu/lnchub/

Genes (100):
ADAP1, ANKRD40CL, ANKS4B, ATP10B, AURKA, BCL2L14, BCL2L15, BDH1, BORA, CALML4, CASP6, CBLC, CCL15, CDC25C, CDCA7, CDH17, CDKN3, CDX1, CDX2, CENPV, CES2, CFAP92, CKMT1A, CKMT1B, CLCN2,
COX19, COXFA4L3, E2F8, EFNA2, EPS8L3, ETHE1, FABP1, FOXA3, FOXD2, FOXE3, FUT2, FUT3, GALE, GMDS, GPA33, GPR35, GSKIP, GUCY2C, HDHD3, HNF4A, HNF4G, HNRNPAB, HPDL, IL22RA1, IQGAP3,
LGALS4, LHFPL5, LLGL2, LRR1, MISP, MOGAT3, MPST, MST1R, MUC13, MYH14, MYO1A, NAPRT, NEK3, NR1I2, OIP5, PCNA, PDSS1, PGCKA1, PKP2, PLS1, PMM2, POF1B, POLE2, PPIA, PRELID2,
PTPRH, SCML1, SIGMAR1, SLC26A6, SLC67A1-AS, SPACA4, SPIRE2, STIL, TJP3, TMEM150B, TMEM238L, TMEM45B, TMEM54, TNFRSF11A, TRABD2A, TRIM15, TRIM31, TSPAN8, TST, VIL1, XK, YBX2, ZNF511-PRAP1, ZNF57, ZNF575
